Organism: Rattus norvegicus
Source: miEAA, GO Annotations indirect mature

microRNAs (3):
rno-miR-146b-5p, rno-miR-146a-5p, rno-miR-135a-5p

microRNA set: negative regulation of muscle hyperplasia (GO:0014740)
